Organism: Saccharomyces cerevisiae S288C
Source: Alliance of Genome Resources disease annotations
Evidence codes: IEA electronic annotation

Associated genes (8):
- SWH1 (oxysterol-binding protein related protein SWH1): marker via orthology, IEA based on Osbp (Rno)
- OSH2 (oxysterol-binding protein related protein OSH2): marker via orthology, IEA based on Osbp (Rno)
- PDI1 (protein disulfide isomerase PDI1): marker via orthology, IEA based on Pdia3 (Rno)
- SSL2 (TFIIH/NER complex ATPase/helicase subunit SSL2): marker via orthology, IEA based on Ercc3 (Rno)
- RAD3 (TFIIH/NER complex ATP-dependent 5'-3' DNA helicase subunit RAD3): marker via orthology, IEA based on Ercc2 (Rno)
- GTT2 (glutathione transferase GTT2): implicated via orthology, IEA based on GSTT1 (Hsa)
- EUG1 (protein disulfide isomerase EUG1): marker via orthology, IEA based on Pdia3 (Rno)
- HEK2 (Hek2p): marker via orthology, IEA based on Hnrnpk (Rno)

Disease: asphyxia neonatorum
A respiratory system disease that is characterized by deprivation of oxygen to a newborn infant that lasts long enough during the birth process to cause physical harm, usually to the brain.
Identifier: DOID:11088
Synonyms: asphyxia in liveborn infant; birth asphyxia; Perinatal Asphyxia; postnatal asphyxia
Parent terms: is a respiratory system disease; is a Asphyxia; is a Infant, Newborn, Diseases
